familial Behcet-like autoinflammatory syndrome 1
Danio rerio, Alliance of Genome Resources disease annotations

A primary immunodeficiency disease that is characterized by characterized by ulceration of mucosal surfaces, particularly in the oral and genital areas and that has material basis in heterozygous mutation in the TNFAIP3 gene on chromosome 6q23.

Identifier: DOID:0080944
Synonyms: A20 haploinsufficiency; AIFBL1; AISBL; TNFAIP3-RELATED CONDITION; TNFAIP3-RELATED DISORDERS
Parent terms: is a autosomal dominant disease; is a Familial Behcet-Like Autoinflammatory Syndrome
Evidence codes: IEA electronic annotation

Associated genes (1):
- tnfaip3 (tumor necrosis factor, alpha-induced protein 3): implicated via orthology, IEA based on TNFAIP3 (Hsa)
